vasculature of prostatic urethra
Mus musculus, Alliance of Genome Resources curated wild-type expression

Identifier: EMAPA:32265
Parent terms: part of prostatic urethra
Aspect: anatomical structure

Genes expressed here (4):
- Dnmt1 (DNA methyltransferase 1): (TS28, RNA in situ)
- Wnt9a (WNT family member 9A): (TS28, RNA in situ)
- Kdm1a (lysine (K)-specific demethylase 1A): (TS28, RNA in situ)
- Cdh1 (cadherin 1): (TS28, immunohistochemistry) PMID:25968320
